# GO0015321 sodium dependent phosphate transmembrane transporter activity

Organism: Homo sapiens
Source: miEAA, miRWalk GO mature

microRNAs (2):
hsa-miR-335-5p, hsa-miR-26b-5p
